Disease: sinusitis
Species: Mus musculus
Database: Alliance of Genome Resources disease annotations
Description: A paranasal sinus disease involving inflammation of the paranasal sinuses resulting from bacterial, fungal, viral infection, allergic or autoimmune issues. Symptoms can include fever, weakness, fatigue, cough and congestion. There may also be mucus drainage in the back of the throat, called postnasal drip.
Identifier: DOID:0050127
Synonyms: Sinusitides
Parent terms: is a paranasal sinus disease; is a Inflammation; is a Respiratory Tract Infections
Child terms with annotated genes: maxillary sinusitis (1); ethmoid sinusitis (2)
Evidence codes: IEA electronic annotation

Associated genes (26):
- Tlr4 (toll-like receptor 4): marker via orthology, IEA based on TLR4 (Hsa)
- Ltc4s (leukotriene C4 synthase): implicated via orthology, IEA based on LTC4S (Hsa)
- Il1b (interleukin 1 beta): marker via orthology, IEA based on IL1B (Hsa)
- Mmp9 (matrix metallopeptidase 9): marker via orthology, IEA based on MMP9 (Hsa)
- Tlr2 (toll-like receptor 2): marker via orthology, IEA based on TLR2 (Hsa)
- Chil4 (chitinase-like 4): marker via orthology, IEA based on CHIA (Hsa)
- Sftpd (surfactant associated protein D): marker via orthology, IEA based on SFTPD (Hsa)
- Ccl4 (C-C motif chemokine ligand 4): marker via orthology, IEA based on CCL4 (Hsa)
- Scgb3a2 (secretoglobin, family 3A, member 2): marker via orthology, IEA based on SCGB3A2 (Hsa)
- Cxcl5 (C-X-C motif chemokine ligand 5): marker via orthology, IEA based on CXCL5 (Hsa)
- Sftpa1 (surfactant associated protein A1): marker via orthology, IEA based on SFTPA1 (Hsa)
- Plaur (plasminogen activator, urokinase receptor): marker via orthology, IEA based on PLAUR (Hsa)
- Tlr9 (toll-like receptor 9): marker via orthology, IEA based on TLR9 (Hsa)
- Chil5 (chitinase-like 5): marker via orthology, IEA based on CHIA (Hsa)
- Plau (plasminogen activator, urokinase): marker via orthology, IEA based on PLAU (Hsa)
- Chia1 (chitinase, acidic 1): marker via orthology, IEA based on CHIA (Hsa)
- Pdgfb (platelet derived growth factor subunit B): marker via orthology, IEA based on PDGFB (Hsa)
- Cftr (CF transmembrane conductance regulator): implicated via orthology, IEA based on CFTR (Hsa)
- Lta (lymphotoxin A): implicated via orthology, IEA based on LTA (Hsa)
- Il13 (interleukin 13): implicated via orthology, IEA based on IL13 (Hsa)
- Il2 (interleukin 2): marker via orthology, IEA based on IL2 (Hsa)
- Chil3 (chitinase-like 3): marker via orthology, IEA based on CHIA (Hsa)
- Cfb (complement factor B): marker via orthology, IEA based on CFB (Hsa)
- Muc5b (mucin 5, subtype B, tracheobronchial): marker via orthology, IEA based on MUC5B (Hsa)
- Chil6 (chitinase-like 6): marker via orthology, IEA based on CHIA (Hsa)
- Nr3c1 (nuclear receptor subfamily 3, group C, member 1): marker via orthology, IEA based on NR3C1 (Hsa)

Further genes annotated to more specific terms (3):
Ccl12, Irak4, Ccl7
